Organism: Caenorhabditis elegans
Source: WormEnrichr library GO Biological Process AutoRIF Predicted zscore
Set type: genes predicted for the term from their co-expression with genes already linked to it

Genes (200):
pigu-1 nap-1 rmif-2 dnj-3 tbb-2 R02D5.8 ndua-13 emg-1 cfim-1 F45G2.7 sec-12 C09G9.1 Y39B6A.10 mop-25.2 dhfr-1 C25H3.17 emb-1 mrpl-13 C36B1.14 wdr-12 zipt-9 mvb-12 rnf-121 prx-14 mrg-1
Y39A1A.20 C08B11.9 C11D2.7 glb-26 F13H10.8 ash-2 nhj-1 ucr-1 M142.8 phf-34 F26D11.1 pdcd-2 mrps-14 F58H1.8 ekl-4 T01C3.2 cks-1 rpt-4 ccm-3 rnf-5 frh-1 pigc-1 C05C8.1 Y48C3A.18 hap-1
snr-1 sec-20 C27B7.2 M01E5.4 dpy-30 elpc-4 ndua-8 arl-5 F21D5.7 haf-1 W08E12.7 F57B10.8 cdc-73 ubc-18 F32D8.4 C34D10.1 T28D9.1 icln-1 C05C10.5 grp-1 der-2 C25H3.7 C14C11.7 hadb-1 Y73E7A.6
Y57G11C.33 M01E5.3 bath-41 idha-1 ZK484.3 F54D10.5 C30H6.9 hsb-1 slrp-1 exos-7 F59D12.5 C01G5.5 ttc-1 Y49F6C.2 ubc-9 C49H3.4 coa-7 exos-4.1 sam-4 C35D10.6 ZK856.11 Y37E11AM.2 idhg-1 cap-2 dph-2
mag-1 rbm-22 dylt-1 orc-2 mrps-5 D1046.18 dib-1 F35H10.6 ccz-1 F52B11.2 F25H2.4 sao-1 W09G3.8 tram-1 Y82E9BR.3 F09E5.11 F32A11.1 atp-5 T02E1.2 W02D3.4 tag-321 xpo-2 C23H3.5 aos-1 dbt-1
vps-22 C27H6.8 ztf-8 arv-1 C30H6.8 mdt-20 srdf-2.2 fath-1 acl-9 vps-28 atp-3 F40F8.3 cox-5A mrpl-24 dnj-9 cni-1 D1007.4 C26B2.7 Y54E10BL.3 tmem-258 crls-1 emc-6 mrps-33 ekl-1 otub-1
dnc-6 rsp-4 dyrb-1 npp-18 gop-3 pqn-51 kin-10 anat-1 trmt-10C.1 F01G4.6 ZK856.16 F10E7.6 josd-1 eas-1 pph-4.2 trpp-5 lsm-3 rpn-7 ZK632.10 saps-1 rsp-6 F28B3.6 K05C4.7 vps-29 rpb-7
Y54G11A.9 ltah-1.1 spcs-2 snrp-3 R144.12 atp-4 Y66D12A.21 dpt-1 C02F5.13 C41D11.9 pno-1 mei-1 dph-1 Y106G6H.8 T20F10.8 lig-4 C47B2.2 pph-6 mrps-6 lpl-1 pbs-2 Y4C6B.1 ubc-16 rpb-5 trx-2

Set: mitochondrial respiratory chain complex assembly (GO:0033108)
